imatinib
Homo sapiens, DrugCentral

Targets (71):
- BLK (BLK proto-oncogene, Src family tyrosine kinase): pKd 6.28; kinase
- TYK2 (tyrosine kinase 2): pKd 5.06; kinase
- BCR (BCR activator of RhoGEF and GTPase): pKi 7.85; kinase
- SLC47A2 (solute carrier family 47 member 2): pIC50 6.46; transporter
- CA7 (carbonic anhydrase 7): pKi 6.96; enzyme
- SYK (spleen associated tyrosine kinase): pIC50 5.3; kinase
- CA12 (carbonic anhydrase 12): pKi 6.01; enzyme
- PDGFRA (platelet derived growth factor receptor alpha): pKd 7.51; kinase
- MAPK14 (mitogen-activated protein kinase 14): pIC50 4.86; kinase
- CA6 (carbonic anhydrase 6): pKi 6.41; enzyme
- FGFR1 (fibroblast growth factor receptor 1): pKi 5; kinase
- CA14 (carbonic anhydrase 14): pKi 6.33; enzyme
- INSR (insulin receptor): agonist; pKi 5; kinase
- SLC47A1 (solute carrier family 47 member 1): pIC50 7.4; transporter
- MAPK9 (mitogen-activated protein kinase 9): pKd 5.28; kinase
- PIP4K2C (phosphatidylinositol-5-phosphate 4-kinase type 2 gamma): pKd 6.42; kinase
- EPHB1 (EPH receptor B1): pKi 5; kinase
- EGFR (epidermal growth factor receptor): pKd 5.12; kinase
- RAF1 (Raf-1 proto-oncogene, serine/threonine kinase): pKd 5.77; kinase
- ABL1 (ABL proto-oncogene 1, non-receptor tyrosine kinase): inhibitor; mechanism of action; pKd 8.96; kinase
- FRK (fyn related Src family tyrosine kinase): pKd 5.82; kinase
- DDR1 (discoidin domain receptor tyrosine kinase 1): pKd 9.15; kinase
- HTR2A (5-hydroxytryptamine receptor 2A): pKi 6.268; gpcr
- BRAF (B-Raf proto-oncogene, serine/threonine kinase): pKd 5.48; kinase
- CA2 (carbonic anhydrase 2): pKi 7.52; enzyme
- CA9 (carbonic anhydrase 9): pKi 7.12; enzyme
- ABL2 (ABL proto-oncogene 2, non-receptor tyrosine kinase): pKd 8.22; kinase
- FGR (FGR proto-oncogene, Src family tyrosine kinase): pKd 5.62; kinase
- ABCB1 (ATP binding cassette subfamily B member 1): pIC50 5.14; transporter
- KIT (KIT proto-oncogene, receptor tyrosine kinase): inhibitor; mechanism of action; pKd 7.89; kinase
- CA3 (carbonic anhydrase 3): pKi 6.28; enzyme
- SLC22A3 (solute carrier family 22 member 3): pIC50 4.59; transporter
- DDR2 (discoidin domain receptor tyrosine kinase 2): pKd 7.82; kinase
- EPHB4 (EPH receptor B4): pKi 5; kinase
- SRC (SRC proto-oncogene, non-receptor tyrosine kinase): pKi 4.51; kinase
- FLT3 (fms related receptor tyrosine kinase 3): pKd 5.2; kinase
- CA5B (carbonic anhydrase 5B): pKi 4.77; enzyme
- CA5A (carbonic anhydrase 5A): pKi 4.69; enzyme
- CA4 (carbonic anhydrase 4): pKi 5.34; enzyme
- LCK (LCK proto-oncogene, Src family tyrosine kinase): pKd 7.4; kinase
- KDR (kinase insert domain receptor): pIC50 4.59; kinase
- MAPK10 (mitogen-activated protein kinase 10): pKd 5.51; kinase
- NQO2 (N-ribosyldihydronicotinamide:quinone dehydrogenase 2): pIC50 6.4; enzyme
- TBXAS1 (thromboxane A synthase 1): pIC50 6.703; enzyme
- MAP3K20 (mitogen-activated protein kinase kinase kinase 20): pKd 5.59; kinase
- KARS1 (lysyl-tRNA synthetase 1): pKi 5.3; enzyme
- CA1 (carbonic anhydrase 1): pKi 7.5; enzyme
- EPHA8 (EPH receptor A8): pKd 5.85; kinase
- CSF1R (colony stimulating factor 1 receptor): pKd 7.96; kinase
- CDK19 (cyclin dependent kinase 19): pKd 5.26; kinase
- CLK4 (CDC like kinase 4): pKd 5.68; kinase
- PDGFRB (platelet derived growth factor receptor beta): inhibitor; mechanism of action; pKd 7.85; kinase
- CLK1 (CDC like kinase 1): pKd 5.35; kinase
- SLC6A4 (solute carrier family 6 member 4): pKi 6.128; transporter
- MAPK8 (mitogen-activated protein kinase 8): pKd 5.49; kinase
- JAK2 (Janus kinase 2): pKi 5; kinase
- FGFR2 (fibroblast growth factor receptor 2): pKi 5; kinase
- STK17A (serine/threonine kinase 17a): pKd 5.55; kinase
- ABCG2 (ATP binding cassette subfamily G member 2 (JR blood group)): pIC50 5.47; transporter
- MELK (maternal embryonic leucine zipper kinase): pKd 5.72; kinase
- PLK4 (polo like kinase 4): pKd 5.11; kinase
- TNNI3K (TNNI3 interacting kinase): pKd 5.37; kinase
- IRAK1 (interleukin 1 receptor associated kinase 1): pKd 5.92; kinase
- SLC22A2 (solute carrier family 22 member 2): pIC50 5.38; transporter
- HRH2 (histamine receptor H2): pKi 5.714; gpcr
- BMX (BMX non-receptor tyrosine kinase): pKi 5; kinase
- LYN (LYN proto-oncogene, Src family tyrosine kinase): pKd 6.05; kinase
- FYN (FYN proto-oncogene, Src family tyrosine kinase): pKd 5.51; kinase
- ABCC1 (ATP binding cassette subfamily C member 1 (ABCC1 blood group)): transporter
- GAK (cyclin G associated kinase): pKd 6; kinase
- HIPK4 (homeodomain interacting protein kinase 4): pKd 6.02; kinase
